# PMC5364060-NIHMS808256-supplement-supp table1.xlsx-LS Pathways Up - Genes-KRAS Signaling Down

Organism: Homo sapiens
Source: Enrichr library Rummagene signatures
Set type: gene sets mined from supplementary tables of open-access papers
Resource: https://rummagene.com/

Labelled up (60):
- IL5 (interleukin 5)
- IDUA (alpha-L-iduronidase)
- OXT (oxytocin/neurophysin I prepropeptide)
- SCN10A (sodium voltage-gated channel alpha subunit 10)
- SLC5A5 (solute carrier family 5 member 5)
- SMPX (small muscle protein X-linked)
- GTF3C5 (general transcription factor IIIC subunit 5)
- NPHS1 (NPHS1 adhesion molecule, nephrin)
- IRS4 (insulin receptor substrate 4)
- CLDN16 (claudin 16)
- CDH16 (cadherin 16)
- AMBN (ameloblastin)
- INSL5 (insulin like 5)
- NTF3 (neurotrophin 3)
- KLK7 (kallikrein related peptidase 7)
- MYOT (myotilin)
- CD207 (CD207 molecule)
- GP2 (glycoprotein 2)
- CLSTN3 (calsyntenin 3)
- ITIH3 (inter-alpha-trypsin inhibitor heavy chain 3)
- LFNG (LFNG O-fucosylpeptide 3-beta-N-acetylglucosaminyltransferase)
- MTHFR (methylenetetrahydrofolate reductase)
- PKP1 (plakophilin 1)
- MX1 (MX dynamin like GTPase 1)
- TENT5C (terminal nucleotidyltransferase 5C)
- SYNPO (synaptopodin)
- CYP39A1 (cytochrome P450 family 39 subfamily A member 1)
- CPA2 (carboxypeptidase A2)
- KRT5 (keratin 5)
- MSH5 (mutS homolog 5)
- IFNG (interferon gamma)
- SLC6A3 (solute carrier family 6 member 3)
- RYR2 (ryanodine receptor 2)
- CHST2 (carbohydrate sulfotransferase 2)
- GPR3 (G protein-coupled receptor 3)
- PDK2 (pyruvate dehydrogenase kinase 2)
- SERPINB2 (serpin family B member 2)
- GPRC5C (G protein-coupled receptor class C group 5 member C)
- IGFBP2 (insulin like growth factor binding protein 2)
- EDN1 (endothelin 1)
- KCND1 (potassium voltage-gated channel subfamily D member 1)
- HTR1D (5-hydroxytryptamine receptor 1D)
- CCR8 (C-C motif chemokine receptor 8)
- MX2 (MX dynamin like GTPase 2)
- EPHA5 (EPH receptor A5)
- LYPD3 (LY6/PLAUR domain containing 3)
- ENTPD7 (ectonucleoside triphosphate diphosphohydrolase 7)
- GDNF (glial cell derived neurotrophic factor)
- BTG2 (BTG anti-proliferation factor 2)
- TSHB (thyroid stimulating hormone subunit beta)
- GPR19 (G protein-coupled receptor 19)
- CCNA1 (cyclin A1)
- CNTFR (ciliary neurotrophic factor receptor)
- CD40LG (CD40 ligand)
- MEFV (MEFV innate immunity regulator, pyrin)
- RYR1 (ryanodine receptor 1)
- KCNQ2 (potassium voltage-gated channel subfamily Q member 2)
- PRODH (proline dehydrogenase 1)
- FSHB (follicle stimulating hormone subunit beta)
- KRT4 (keratin 4)

Study: PMC5364060
